# normal RNA level during cellular response to phosphate starvation

Organism: Schizosaccharomyces pombe
Source: PomBase single-locus phenotype annotations

A cell phenotype observed in the vegetative growth phase of the life cycle in which the amount of RNA measured in a cell during a cellular response to phosphate starvation is normal (i.e. indistinguishable from wild type). Total RNA or a specific RNA may be affected.

Genes whose perturbation gives this phenotype (4):
- gpa2 (heterotrimeric G protein alpha-2 subunit Gpa2): gpa2delta (deletion, transcript expression level) PMID:21169418
- pho7 (transcription factor Pho1): pho7-K282A (amino_acid_mutation, Not assayed or wild type, transcript expression level) PMID:31010807; pho7-N299A (amino_acid_mutation, Not assayed or wild type, transcript expression level) PMID:31010807; pho7-K283A (amino_acid_mutation, Not assayed or wild type, transcript expression level) PMID:31010807; 1 more
- pka1 (cAMP-dependent protein kinase catalytic subunit Pka1): pka1delta (deletion, transcript expression level) PMID:21169418
- spc2 (signal peptidase subunit Spc2): spc2delta (deletion, transcript expression level) PMID:21169418

Identifier: FYPO:0004417
Synonyms: normal RNA level during cellular response to phosphate starvation during vegetative growth; normal RNA level during phosphate starvation; normal transcript level during cellular response to phosphate starvation
Parent terms: is a normal RNA level during vegetative growth
